2-methoxy-6-polyprenolphenol 4-hydroxylase activity
Canis lupus familiaris, Gene Ontology annotations

Catalysis of the reaction: 2-methoxy-6-(all-trans-polyprenyl)phenol + 2 reduced [2Fe-2S]-[ferredoxin] + O2 + 2 H+ = 2-methoxy-6-(all-trans-polyprenyl)benzene-1,4-diol + 2 oxidized [2Fe-2S]-[ferredoxin] + H2O.

Identifier: GO:0120538
Parent terms: is a oxidoreductase activity, acting on paired donors, with incorporation or reduction of molecular oxygen, reduced iron-sulfur protein as one donor, and incorporation of one atom of oxygen
Aspect: molecular function
Evidence codes: IEA electronic annotation

Genes annotated directly (1):
- COQ6 (coenzyme Q6, monooxygenase): enables, IEA
